cellular glucose homeostasis (GO:0001678)
Caenorhabditis elegans, WormEnrichr library GO Biological Process AutoRIF

Set type: genes linked to the term through PubMed papers that mention both

Genes (20):
sbp-1, fdgt-1, tra-3, idh-1, nas-37, glod-4, hmit-1.3, hmit-1.1, fil-2, hosl-1, daf-7, fasn-1, rsks-1, fem-1, gspd-1, daf-16, egl-9, ins-7, hmit-1.2, daf-2
